# Cetirizine H1-Antihistamine Action

Organism: Homo sapiens
Source: PathWhiz, Enrichment Map gene sets

Genes (8):
- GNAQ (G protein subunit alpha q)
- GNB1 (G protein subunit beta 1)
- GNG2 (G protein subunit gamma 2)
- HRH1 (histamine receptor H1)
- ITPR1 (inositol 1,4,5-trisphosphate receptor type 1)
- NFKB1 (nuclear factor kappa B subunit 1)
- PLCB1 (phospholipase C beta 1)
- PRKCB (protein kinase C beta)

Identifier: PW059995
